Organism: Schizosaccharomyces pombe
Source: PomBase single-locus phenotype annotations

Genes whose perturbation gives this phenotype (23):
- abo1 (ATPase histone chaperone Abo1): abo1delta (deletion, transcript expression level) PMID:26582768
- ago1 (argonaute): ago1delta (deletion, transcript expression level) PMID:19693008
- alp13 (Clr6 histone deacetylase complex, chromodomain subunit Alp13/Eaf3): alp13delta (deletion, transcript expression level) PMID:17450151; alp13delta (deletion, quantitative PCR) PMID:17450151; alp13delta (deletion, transcript expression level) PMID:23032292; 1 more
- asf1 (histone H3-H4 chaperone Asf1): asf1-1 (amino_acid_mutation, Not assayed or wild type, transcript expression level) PMID:21211723
- cid14 (TRAMP complex poly(A) polymerase subunit Cid14): cid14delta (deletion, transcript expression level) PMID:19693008
- clr4 (histone lysine H3-K9 methyltransferase (Suv39) Clr4): clr4delta (deletion, transcript expression level) PMID:19693008
- clr6 (class 1 histone deacetylase Clr6): clr6-1 (amino_acid_mutation, Not assayed or wild type, transcript expression level) PMID:19620282
- cph1 (Clr6 histone deacetylase-associated PHD protein-1 Cph1): cph1delta (deletion, transcript expression level) PMID:17450151
- hip1 (histone chaperone Hip1): hip1delta (deletion, transcript expression level) PMID:19620282; hip1delta (deletion, transcript expression level) PMID:26582768
- hip3 (histone chaperone Hip3): hip3delta (deletion, transcript expression level) PMID:19620282
- hrp1 (CENP-A chaperone, CHD family Hrp1): hrp1delta (deletion, transcript expression level) PMID:23032292
- hrp3 (CHD family chromatin remodeller Hrp3): hrp3-K406A (amino_acid_mutation, Not assayed or wild type, transcript expression level) PMID:22990236; hrp3delta (deletion, transcript expression level) PMID:22990236; hrp3delta (deletion, transcript expression level) PMID:23032292
- iss10 (protein Iss10): iss10delta (deletion, microscopy) PMID:32012158
- mlo3 (RNA-binding protein Mlo3): mlo3-KA (amino_acid_mutation, Not assayed or wild type, transcript expression level) PMID:21436456; mlo3delta (deletion, transcript expression level) PMID:21436456
- pht1 (histone H2A.Z-like protein Pht1): pht1delta (deletion, transcript expression level) PMID:24957674; pht1delta (deletion, transcript expression level) PMID:19693008
- pst2 (Clr6 histone deacetylase complex subunit Pst2): pst2delta (deletion, transcript expression level) PMID:17450151
- red1 (protein Red1): red1delta (deletion, microscopy) PMID:32012158
- rik1 (CLRC ubiquitin ligase complex WD repeat protein Rik1): rik1delta (deletion, transcript expression level) PMID:19693008
- rrp6 (exosome 3'-5' exoribonuclease subunit Rrp6): rrp6delta (deletion, transcript expression level) PMID:26518661; rrp6delta (deletion, transcript expression level) PMID:17450151; rrp6delta (deletion, transcript expression level) PMID:19693008; 1 more
- set2 (histone lysine H3-K36 methyltransferase Set2): set2delta (deletion, transcript expression level) PMID:17450151; set2delta (deletion, transcript expression level) PMID:23032292; set2delta (deletion, transcript expression level) PMID:27268234
- slm9 (histone H3.3-H4 chaperone, HIR complex WD repeat subunit Hip2): slm9delta (deletion, transcript expression level) PMID:19620282
- swi6 (heterochromatin (HP1) family chromodomain protein Swi6): swi6delta (deletion, transcript expression level) PMID:19693008
- xap5 (splicing factor, xap-5-like protein): xap5delta (deletion, transcript expression level) PMID:24957674

Further genes annotated to more specific terms (2):
- atf1 (Atf-CREB family transcription factor Atf1)
- pfh1 (DNA repair and recombination protein)

Phenotype: increased antisense RNA level
A cell phenotype observed in the vegetative growth phase of the life cycle in which the amount of antisense RNA measured in a cell is higher than normal. Antisense RNA is transcribed from the coding, rather than the template, strand of DNA.
Identifier: FYPO:0003557
Synonyms: increased antisense RNA level during vegetative growth; increased antisense RNA transcript level; increased level of antisense transcripts
Parent terms: is a altered antisense RNA level during vegetative growth; is a increased ncRNA level during vegetative growth
Child terms with annotated genes: increased stress response gene antisense RNA level (1); increased rDNA antisense siRNA level (1)
